Organism: Homo sapiens
Source: KEA3, GTEx.coexp library
Content: genes co-expressed with the kinase across GTEx samples

Co-expressed genes (300):
ACTL6A, ALG10, ALYREF, ARHGAP11A, ASF1B, ASPM, ATAD2, ATAD5, AUNIP, AURKA, AURKB, BIRC5, BORA, BRCA1, BRCA2, BRIP1, BUB1, BUB1B, BUB3, C18orf54, C3orf38, C4orf46, C5orf34, CAPRIN1, CBX3,
CCDC138, CCDC18, CCDC77, CCNA2, CCNB1, CCNB2, CCNE1, CCNF, CDC20, CDC25A, CDC25C, CDC45, CDC6, CDCA2, CDCA3, CDCA5, CDCA8, CDK1, CDT1, CENPA, CENPE, CENPF, CENPH, CENPI, CENPK,
CENPL, CENPM, CENPU, CENPW, CEP152, CEP55, CEP72, CHAF1A, CHEK1, CIP2A, CKAP2, CKAP2L, CKS2, CLSPN, CNOT1, CNTRL, CPSF3, CSE1L, CSNK1G1, CSTF3-DT, DBF4, DDIAS, DEPDC1, DEPDC1B, DIAPH3,
DLGAP5, DMC1, DNMT1, DSN1, DTL, DUS2, E2F1, E2F7, ECT2, EDRF1-AS1, EME1, EML2-AS1, ERCC6L, ESCO2, EXO1, EXOSC3, EXOSC9, EZH2, FAAP24, FAM111B, FANCA, FANCB, FANCD2, FANCI, FANCM,
FBXO43, FBXO5, FDXACB1, FEN1, FIP1L1, FIRRM, FOXM1, G2E3, GEN1, GINS1, GINS2, GINS4, GPR55, GSTCD, GTSE1, H2AZ1, HAUS6, HAUS8, HELLS, HJURP, HMGB2, HMMR, HYLS1, IL4I1, INTS7,
IQGAP3, IRF4, ITGA4, KCNQ5-IT1, KIF11, KIF14, KIF15, KIF18A, KIF18B, KIF20A, KIF20B, KIF23, KIF24, KIF2A, KIF2C, KIF4A, KIFC1, KNL1, KNTC1, KPNA2, KPNB1, LACTB2-AS1, LINC01056, LINC01572, LINC01685,
LMNB1, LMNB2, LPXN, LRR1, LYAR, MAD2L1, MASTL, MCM10, MCM2, MCM3, MCM4, MCM5, MCM6, MCM8, MELK, MIS18A, MIS18BP1, MKI67, MMS22L, MND1, MSH5, MTFR2, MYBL2, NCAPD2, NCAPG,
NCAPG2, NCAPH, NDC1, NDC80, NEIL3, NEK2, NSD2, NUDT1, NUF2, NUP205, NUP37, NUP50, NUP62, NUSAP1, OIP5, ORC1, ORC6, PAICS, PBK, PCLAF, PCNA, PGBD4, PIF1, PIMREG, PKMYT1,
PLK1, PLK4, POC1A, POLA2, POLD1, POLE2, POLH, POLQ, POLR1B, POLR2D, POP1, POU2AF1, PPIH, PRC1, PRIM1, PRKDC, PRR11, PSMC3IP, PSMG1, PTTG1, RACGAP1, RAD51, RAD51AP1, RAD54B, RAD54L,
RAN, RANBP1, RCC1, RFC3, RFC4, RFWD3, RMI2, RNASEH2A, RRM2, RUMY1, RUMY2, RUMY4, RUVBL1, SASS6, SGO1, SGO2, SHCBP1, SKA1, SKA3, SLAMF7, SMC2, SMC4, SNRPD1, SPAG5, SPC24,
SPC25, SPDL1, STIL, SUV39H2, SUZ12, TACC3, TCF3, TDP1, TEDC2, TFAM, TFDP1, TICRR, TIMELESS, TIPIN, TK1, TMEM277P, TMPO, TMPO-AS1, TONSL, TOP2A, TOPBP1, TPX2, TRAIP, TRIP13, TROAP,
TTF2, TTK, TYMS, UBE2C, UBE2S, UBE2T, UBL7-DT, USP1, VASH2, VRK1, WDHD1, WDR54, WDR76, XRCC2, ZBTB32, ZGRF1, ZNF124, ZNF318, ZNF367, ZNF492, ZNF695, ZNF724, ZNF730, ZWILCH, ZWINT

Kinase: HASPIN (histone H3 associated protein kinase)
